GO term: SNARE binding
Species: Dictyostelium discoideum
Database: Gene Ontology annotations
Description: Binding to a SNARE (soluble N-ethylmaleimide-sensitive factor attached protein receptor) protein.
Identifier: GO:0000149
Synonyms: SNAP receptor binding
Parent terms: is a protein binding
Child terms with annotated genes: syntaxin binding (9)
Aspect: molecular function
Evidence codes: IBA biological aspect of ancestor; IPI physical interaction

Genes annotated directly (1):
- clmA (ANTH domain-containing protein): enables, IPI with vamp7B PMID:19692567; IBA

Genes annotated directly: enables, IBA (25):
- DDB_G0275765 (hypothetical protein)
- DDB_G0277997 (hypothetical protein)
- syn7A (syntaxin 7)
- DDB_G0284973 (hypothetical protein)
- DDB_G0279731 (hypothetical protein)
- DDB_G0285365 (hypothetical protein)
- DDB_G0283001 (hypothetical protein)
- syn5 (t-SNARE family protein)
- DDB_G0282209 (type A von Willebrand factor domain-containing protein)
- sec24 (hypothetical protein)
- syn1A (t-SNARE family protein)
- DDB_G0271044 (hypothetical protein)
- syn10 (hypothetical protein)
- DDB_G0283011 (hypothetical protein)
- syn1B (t-SNARE family protein)
- vti1B (hypothetical protein)
- exoc3 (exocyst complex subunit 3)
- syn16A (t-SNARE family protein)
- sec24l (hypothetical protein)
- vti1A (v-SNARE family protein)
- syn16B (t-SNARE family protein)
- syn7B (hypothetical protein)
- syn8B (hypothetical protein)
- DDB_G0285655 (hypothetical protein)
- DDB_G0268452 (v-SNARE family protein)

Further genes annotated to more specific terms (9):
DDB_G0289909, scfd1, sec1, sybA, sybB, vps52A, vps52B, vps52C, vps54
